Recurrent ear infections
Homo sapiens, Human Phenotype Ontology gene annotations

Increased susceptibility to ear infections as manifested by recurrent episodes of ear infections.

Identifier: HP:0410018
Synonyms: Frequent ear infections
Parent terms: is a Recurrent infections

Genes with this phenotype in their diseases (23):
- ELANE (elastase, neutrophil expressed): Autosomal dominant severe congenital neutropenia (ORPHA:486, frequent)
- RNU5B-1 (RNA, U5B small nuclear 1): neurodevelopmental disorder with seizures and joint laxity (OMIM:621302, 3/6)
- SP110 (SP110 nuclear body protein): Hepatic veno-occlusive disease-immunodeficiency syndrome (ORPHA:79124, occasional)
- FBN1 (fibrillin 1): Geleophysic dysplasia (ORPHA:2623, frequent)
- SPTBN1 (spectrin beta, non-erythrocytic 1): developmental delay, impaired speech, and behavioral abnormalities (OMIM:619475, 1/29)
- DDOST (dolichyl-diphosphooligosaccharide--protein glycosyltransferase non-catalytic subunit): DDOST-CDG (ORPHA:300536, very frequent); DDOST-congenital disorder of glycosylation (OMIM:614507, 1/1)
- LEP (leptin): obesity due to congenital leptin deficiency (OMIM:614962)
- ADAMTSL2 (ADAMTS like 2): Geleophysic dysplasia (ORPHA:2623, frequent)
- DONSON (DNA replication fork stabilization factor DONSON): Meier-Gorlin syndrome 10 (OMIM:621528, 1/1)
- FHL1 (four and a half LIM domains 1): Uruguay faciocardiomusculoskeletal syndrome (OMIM:300280, 1/3)
- CLPB (ClpB family mitochondrial disaggregase): Autosomal dominant severe congenital neutropenia (ORPHA:486, frequent)
- FOXP2 (forkhead box P2): 7q31 microdeletion syndrome (ORPHA:251061, frequent)
- KNSTRN (kinetochore localized astrin (SPAG5) binding protein): Combined immunodeficiency with facio-oculo-skeletal anomalies (ORPHA:221139, frequent)
- ALG12 (ALG12 alpha-1,6-mannosyltransferase): ALG12-CDG (ORPHA:79324, frequent)
- LTBP3 (latent transforming growth factor beta binding protein 3): Geleophysic dysplasia (ORPHA:2623, frequent)
- UBE2A (ubiquitin conjugating enzyme E2 A): X-linked intellectual disability, Nascimento type (ORPHA:163956, occasional)
- TCIRG1 (T cell immune regulator 1, ATPase H+ transporting V0 subunit a3): Autosomal dominant severe congenital neutropenia (ORPHA:486, frequent)
- MBD5 (methyl-CpG binding domain protein 5): intellectual developmental disorder, autosomal dominant 1 (OMIM:156200, 1/2)
- GFI1 (growth factor independent 1 transcriptional repressor): Autosomal dominant severe congenital neutropenia (ORPHA:486, frequent)
- ODC1 (ornithine decarboxylase 1): Global developmental delay-alopecia-macrocephaly-facial dysmorphism-structural brain anomalies syndrome (ORPHA:544488, occasional)
- SRP19 (signal recognition particle 19): Autosomal dominant severe congenital neutropenia (ORPHA:486, frequent)
- TCEAL1 (transcription elongation factor A like 1): neurodevelopmental disorder with gait disturbance, dysmorphic facies, and behavioral abnormalities, X-linked (OMIM:301094, 3/7)
- PIK3CD (phosphatidylinositol-4,5-bisphosphate 3-kinase catalytic subunit delta): immunodeficiency 14 (OMIM:615513, 17/17); Combined immunodeficiency with facio-oculo-skeletal anomalies (ORPHA:221139, frequent)

Genes in whose patients this phenotype was looked for and not seen (1):
- RNU2-2 (RNA, U2 small nuclear 2): developmental and epileptic encephalopathy 119 (OMIM:621304, 0/7)
